CREB1 (part 3 of 4)
Homo sapiens, Harmonizome dataset ENCODE Transcription Factor Targets

cAMP responsive element binding protein 1. This gene encodes a transcription factor that is a member of the leucine zipper family of DNA binding proteins. This protein binds as a homodimer to the cAMP-responsive element, an octameric palindrome. The protein is phosphorylated by several protein kinases, and induces transcription of genes in response to hormonal stimulation of the cAMP pathway. Alternate splicing of this gene results in two transcript variants encoding different isoforms. [provided by RefSeq, Jul 2008] (NCBI Entrez Gene Database, 1385)

Link: http://www.ncbi.nlm.nih.gov/gene/1385
Set type: transcription factor
Association: target gene-transcription factor associations by binding of transcription factor near transcription start site of gene
Measurement: transcription factor DNA-binding by ChIP-seq

Genes, continued:
LIPT1, LIPT2, LITAF, LIX1L, LKAAEAR1, LLGL1, LLGL2, LLPH, LMAN1, LMAN2, LMAN2L, LMBR1, LMBR1L, LMBRD1, LMBRD2, LMCD1, LMF2, LMLN, LMNA, LMNB1, LMNB2, LMNTD2, LMO1, LMO4, LMTK1,
LMTK2, LMTK3, LMX1B, LNP1, LNPEP, LNPK, LNX1, LNX2, LOC100126784, LOC100128076, LOC100128164, LOC100128398, LOC100128531, LOC100128682, LOC100129316, LOC100129361, LOC100129518, LOC100129917, LOC100130093, LOC100130417, LOC100130451, LOC100130691, LOC100130880, LOC100130950, LOC100130987,
LOC100130992, LOC100131289, LOC100131347, LOC100131496, LOC100131564, LOC100131655, LOC100131691, LOC100132215, LOC100132352, LOC100132356, LOC100132891, LOC100133091, LOC100133315, LOC100134368, LOC100268168, LOC100270746, LOC100270804, LOC100271832, LOC100272217, LOC100286922, LOC100287015, LOC100287036, LOC100287042, LOC100287944, LOC100288069,
LOC100288181, LOC100288748, LOC100288842, LOC100288846, LOC100288911, LOC100289230, LOC100289361, LOC100289495, LOC100289511, LOC100289561, LOC100294362, LOC100335030, LOC100379224, LOC100499194, LOC100499484, LOC100499489, LOC100505549, LOC100505622, LOC100505658, LOC100505666, LOC100505715, LOC100505795, LOC100506023, LOC100506083, LOC100506207,
LOC100506368, LOC100506469, LOC100506474, LOC100506548, LOC100506688, LOC100506713, LOC100506746, LOC100506801, LOC100506804, LOC100506844, LOC100507053, LOC100507217, LOC100507250, LOC100507346, LOC100507373, LOC100507462, LOC100507501, LOC100507557, LOC100507564, LOC100507577, LOC100507634, LOC100630918, LOC100630923, LOC113230, LOC143666,
LOC145783, LOC145837, LOC146481, LOC148413, LOC148696, LOC148709, LOC150776, LOC153684, LOC155060, LOC256880, LOC257396, LOC283335, LOC283731, LOC283856, LOC283922, LOC284009, LOC284023, LOC284080, LOC284648, LOC284798, LOC284865, LOC284950, LOC285484, LOC285626, LOC286059,
LOC286189, LOC286190, LOC286367, LOC339529, LOC339593, LOC339803, LOC339807, LOC339874, LOC344967, LOC374443, LOC389247, LOC389705, LOC389765, LOC391322, LOC399715, LOC399815, LOC400620, LOC400927, LOC400958, LOC401052, LOC401463, LOC440028, LOC440434, LOC440600, LOC440700,
LOC441242, LOC441601, LOC554206, LOC63930, LOC642236, LOC642852, LOC643339, LOC643542, LOC643770, LOC644145, LOC644554, LOC644656, LOC644961, LOC645166, LOC645513, LOC646626, LOC646762, LOC646862, LOC646903, LOC646938, LOC647323, LOC648691, LOC648987, LOC652276, LOC727710,
LOC728024, LOC728323, LOC728613, LOC728730, LOC728739, LOC728743, LOC728752, LOC728819, LOC729506, LOC729609, LOC729911, LOC729970, LOC730101, LOC730102, LOC730668, LOC731424, LOC81691, LOC93622, LOH12CR2, LONP1, LONP2, LONRF1, LONRF2, LONRF3, LOX,
LOXL1, LOXL2, LOXL3, LPAR1, LPAR2, LPCAT1, LPCAT3, LPCAT4, LPGAT1, LPIN1, LPIN2, LPIN3, LPP, LPP-AS2, LPXN, LRAT, LRATD1, LRATD2, LRBA, LRCH1, LRCH3, LRCH4, LRFN2, LRFN3, LRFN4,
LRFN5, LRGUK, LRIF1, LRIG1, LRIG2, LRIG3, LRP1, LRP10, LRP11, LRP12, LRP2, LRP3, LRP4, LRP5, LRP6, LRP8, LRPAP1, LRPPRC, LRR1, LRRC1, LRRC10B, LRRC14, LRRC20, LRRC23, LRRC24,
LRRC27, LRRC28, LRRC3, LRRC34, LRRC36, LRRC37A3, LRRC3C, LRRC4, LRRC40, LRRC41, LRRC42, LRRC45, LRRC46, LRRC47, LRRC49, LRRC52, LRRC56, LRRC57, LRRC58, LRRC59, LRRC71, LRRC73, LRRC75A, LRRC75B, LRRC8A,
LRRC8B, LRRC8C, LRRC8C-DT, LRRC8D, LRRC8E, LRRCC1, LRRFIP1, LRRFIP2, LRRIQ1, LRRIQ3, LRRK1, LRRK2, LRSAM1, LRTOMT, LRWD1, LSG1, LSM1, LSM10, LSM11, LSM12, LSM14A, LSM14B, LSM3, LSM4, LSM5,
LSM6, LSM7, LSMEM1, LSR, LSS, LTA4H, LTAP1, LTBP1, LTBP2, LTBP3, LTBP4, LTBR, LTN1, LTO1, LTV1, LUC7L, LUC7L2, LUC7L3, LURAP1L, LUZP1, LUZP6, LXN, LY6E, LY6E-DT, LY6K,
LY86, LY9, LY96, LYAR, LYN, LYNX1, LYPD3, LYPD6, LYPD6B, LYPLA1, LYPLA2, LYPLAL1, LYRM1, LYRM2, LYRM4, LYRM7, LYRM9, LYSMD1, LYSMD2, LYSMD3, LYSMD4, LYST, LZIC, LZTFL1, LZTR1,
LZTS2, M6PR, MACF1, MACIR, MACROD1, MACROD2, MACROH2A1, MACROH2A2, MAD1L1, MAD2L1, MAD2L1BP, MADD, MAEA, MAF, MAF1, MAFA, MAFB, MAFF, MAFG, MAFG-AS1, MAFK, MAGEA12, MAGEA8, MAGEB2, MAGED1,
MAGEF1, MAGI1, MAGI2, MAGI2-AS3, MAGI3, MAGIX, MAGOH, MAGOHB, MAGT1, MAIP1, MAK, MAK16, MAL2, MALAT1, MALL, MALSU1, MALT1, MAML1, MAML2, MAML3, MAMLD1, MAMSTR, MAN1A1, MAN1A2, MAN1B1,
MAN1C1, MAN2A1, MAN2A2, MAN2B2, MAN2C1, MANBA, MANBAL, MANEA, MANEAL, MANF, MANSC1, MAOA, MAOB, MAP10, MAP1A, MAP1B, MAP1LC3B, MAP1LC3B2, MAP1S, MAP2, MAP2K1, MAP2K2, MAP2K3, MAP2K4, MAP2K5,
MAP2K6, MAP2K7, MAP3K1, MAP3K10, MAP3K11, MAP3K12, MAP3K13, MAP3K14, MAP3K15, MAP3K21, MAP3K3, MAP3K4, MAP3K5, MAP3K6, MAP3K7, MAP3K8, MAP3K9, MAP4, MAP4K1, MAP4K2, MAP4K3, MAP4K4, MAP4K5, MAP6D1, MAP7,
MAP7D1, MAP7D2, MAP9, MAPDA, MAPK1, MAPK11, MAPK12, MAPK14, MAPK1IP1L, MAPK3, MAPK6, MAPK7, MAPK8IP3, MAPK9, MAPKAP1, MAPKAPK2, MAPKAPK3, MAPKAPK5, MAPKAPK5-AS1, MAPKBP1, MAPRE1, MAPRE3, MAPT, MARCHF2, MARCHF3,
MARCHF4, MARCHF5, MARCHF6, MARCHF7, MARCHF8, MARCHF9, MARCKS, MARCKSL1, MARF1, MARK1, MARK2, MARK3, MARK4, MARS1, MARS2, MARVELD1, MARVELD2, MAST1, MAST2, MAST3, MAST4, MASTL, MAT2A, MATCAP1, MATCAP2,
MATN2, MATN3, MATN4, MATR3, MAU2, MAVS, MAX, MAZ, MB21D2, MBD1, MBD2, MBD3, MBD4, MBD5, MBD6, MBIP, MBLAC1, MBLAC2, MBNL1, MBNL2, MBOAT1, MBOAT2, MBOAT7, MBP, MBTD1,
MBTPS1, MBTPS2, MC1R, MC5R, MCAM, MCAT, MCC, MCCC1, MCCC2, MCEE, MCF2L2, MCFD2, MCIDAS, MCL1, MCM10, MCM2, MCM3, MCM3AP, MCM3AP-AS1, MCM4, MCM5, MCM6, MCM7, MCM8, MCMBP,
MCMDC2, MCOLN1, MCOLN3, MCPH1, MCRIP1, MCRIP2, MCRS1, MCTP1, MCTS1, MCTS2, MCU, MCUB, MCUR1, MDC1, MDFIC, MDGA1, MDGA2, MDH1, MDH1B, MDH2, MDK, MDM2, MDM4, MDN1, MDP1,
ME1, ME2, ME3, MEA1, MEAF6, MECOM, MECP2, MECR, MED1, MED10, MED11, MED12L, MED13, MED13L, MED14, MED15, MED16, MED17, MED18, MED19, MED20, MED21, MED22, MED23, MED24,
MED25, MED26, MED27, MED28, MED29, MED30, MED31, MED4, MED6, MED7, MED8, MED9, MEF2A, MEF2B, MEF2D, MEG3, MEGF11, MEGF8, MEGF9, MEIG1, MEIOB, MEIOC, MEIS1, MEIS2, MEIS3,
MELK, MELTF, MELTF-AS1, MEMO1, MEN1, MEPCE, MERTK, MESD, MESP1, MESP2, MEST, MET, METAP1, METAP1D, METAP2, METRN, METRNL, METTL1, METTL13, METTL14, METTL15, METTL16, METTL17, METTL18, METTL21A,
METTL22, METTL23, METTL25, METTL25B, METTL26, METTL2A, METTL2B, METTL3, METTL4, METTL5, METTL6, METTL8, METTL9, MEX3A, MEX3B, MEX3C, MEX3D, MFAP1, MFAP3, MFAP3L, MFAP4, MFGE8, MFHAS1, MFN1, MFN2,
MFNG, MFSD1, MFSD11, MFSD12, MFSD2A, MFSD6, MFSD8, MGA, MGAT1, MGAT2, MGAT4A, MGAT4B, MGAT5B, MGC12916, MGC16275, MGC45800, MGC72080, MGLL, MGME1, MGRN1, MGST1, MGST2, MGST3, MIA2, MIA3,
MIAT, MIB1, MIB2, MICAL1, MICAL2, MICAL3, MICALL1, MICALL2, MICOS10, MICOS10-NBL1, MICOS13, MICU1, MICU2, MICU3, MID1IP1, MID2, MIDEAS, MIDN, MIEF1, MIEF2, MIEN1, MIER1, MIER2, MIER3, MIF,
MIF4GD, MIGA1, MIGA2, MIIP, MIMS1, MIMS2, MIMT1, MINAR1, MINDY1, MINDY2, MINDY3, MINDY4, MINK1, MINPP1, MIOS, MIPEP, MIPOL1, MIR1-1, MIR1181, MIR1204, MIR1205, MIR1225, MIR124-2, MIR124-3, MIR1253,
MIR1258, MIR126, MIR1260B, MIR1281, MIR1282, MIR1286, MIR129-2, MIR1292, MIR1307, MIR130A, MIR130B, MIR132, MIR137, MIR141, MIR142, MIR1469, MIR1470, MIR148A, MIR150, MIR152, MIR153-1, MIR1538, MIR1539, MIR155, MIR155HG,
MIR17, MIR17HG, MIR181A2HG, MIR181B2, MIR181C, MIR18A, MIR1908, MIR191, MIR1914, MIR1915, MIR1915HG, MIR193A, MIR193B, MIR194-1, MIR19A, MIR19B1, MIR200C, MIR20A, MIR21, MIR210, MIR210HG, MIR2110, MIR212, MIR215, MIR22,
MIR2277, MIR22HG, MIR23A, MIR23AHG, MIR24-1, MIR24-2, MIR25, MIR2682, MIR26B, MIR27A, MIR2861, MIR29A, MIR301B, MIR302A, MIR302B, MIR302C, MIR302D, MIR3074, MIR3124, MIR3128, MIR3131, MIR3143, MIR3148, MIR3153, MIR3158-1,
MIR3158-2, MIR3175, MIR3176, MIR3178, MIR3180-4, MIR3180-5, MIR3184, MIR3188, MIR3189, MIR3190, MIR3191, MIR3193, MIR3196, MIR3197, MIR3199-1, MIR3199-2, MIR31HG, MIR320A, MIR324, MIR345, MIR3610, MIR3613, MIR3615, MIR3622A, MIR3622B,
MIR3648-1, MIR3649, MIR3650, MIR3651, MIR3652, MIR3654, MIR3655, MIR3656, MIR365A, MIR3661, MIR3662, MIR3663, MIR3665, MIR3667HG, MIR367, MIR3678, MIR3684, MIR3687-1, MIR375, MIR378D2, MIR3912, MIR3913-1, MIR3913-2, MIR3917, MIR3918,
MIR3928, MIR3936, MIR3936HG, MIR3939, MIR3940, MIR3944, MIR3945, MIR3960, MIR3978, MIR423, MIR425, MIR4258, MIR4268, MIR4281, MIR4284, MIR4309, MIR4322, MIR4323, MIR4426, MIR4434, MIR4442, MIR4449, MIR4453, MIR4453HG, MIR4462,
MIR4466, MIR4469, MIR4470, MIR4471, MIR4472-2, MIR4479, MIR4482, MIR4488, MIR4489, MIR4492, MIR449C, MIR4500HG, MIR4505, MIR450A2, MIR4513, MIR4515, MIR4519, MIR4520-1, MIR4520-2, MIR4521, MIR4522, MIR4523, MIR4526, MIR4530, MIR4531,
MIR4638, MIR4645, MIR4646, MIR4647, MIR4651, MIR4653, MIR4658, MIR4663, MIR4664, MIR4665, MIR4666A, MIR4669, MIR4672, MIR4673, MIR4674, MIR4678, MIR4683, MIR4687, MIR4690, MIR4697, MIR4707, MIR4710, MIR4715, MIR4716, MIR4727,
MIR4733, MIR4734, MIR4738, MIR4740, MIR4741, MIR4747, MIR4749, MIR4750, MIR4754, MIR4756, MIR4757, MIR4767, MIR4781, MIR4783, MIR4784, MIR4785, MIR4792, MIR4795, MIR4802, MIR484, MIR497HG, MIR542, MIR548C, MIR548Z, MIR554,
MIR564, MIR574, MIR589, MIR592, MIR596, MIR611, MIR614, MIR615, MIR620, MIR632, MIR636, MIR638, MIR639, MIR647, MIR658, MIR659, MIR661, MIR663A, MIR663B, MIR670, MIR7-3, MIR7-3HG, MIR718, MIR759, MIR760,
MIR762, MIR769, MIR9-1, MIR9-3, MIR92A1, MIR92B, MIR933, MIR935, MIR99B, MIRLET7BHG, MIRLET7D, MIRLET7I, MIS12, MIS18A, MIS18BP1, MISO1, MISP, MITD1, MITF, MIX23, MIXL1, MKI67, MKKS, MKLN1, MKNK1,
MKNK2, MKRN1, MKRN2, MKRN3, MKS1, MKX, MLEC, MLF1, MLF2, MLH1, MLH3, MLKL, MLLT1, MLLT10, MLLT11, MLLT3, MLLT6, MLNR, MLPH, MLST8, MLX, MLXIP, MLXIPL, MLYCD, MMAA,
MMAB, MMACHC, MMADHC, MMD, MMGT1, MMP15, MMP17, MMP23B, MMP24, MMP25, MMS19, MMS22L, MMUT, MNAT1, MND1, MNDA, MNMIP1, MNS1, MNT, MNX1, MOAP1, MOB1A, MOB1B, MOB2, MOB3A,
MOB3B, MOB3C, MOB4, MOCS1, MOCS2, MOCS3, MOGAT1, MOGAT3, MOGS, MOK, MON1A, MON1B, MON2, MORC2, MORC3, MORC4, MORF4L1, MORF4L2, MORN1, MORN2, MORN4, MORN5, MOSMO, MOSPD1, MOSPD2,
MOSPD3, MOV10, MOV10L1, MPC1, MPC2, MPDU1, MPG, MPHOSPH10, MPHOSPH6, MPHOSPH8, MPI, MPLKIP, MPND, MPP1, MPP2, MPP3, MPPE1, MPRIP, MPST, MPV17, MPV17L, MPV17L2, MPZL1, MPZL3, MR1,
MRAS, MRC2, MRE11, MREG, MRFAP1, MRFAP1L1, MRGBP, MRGPRF, MRGPRG, MRGPRG-AS1, MRGPRX4, MRI1, MRM1, MRM2, MRM3, MRNIP, MROH6, MROH8, MRPL1, MRPL10, MRPL11, MRPL12, MRPL13, MRPL14, MRPL15,
MRPL16, MRPL17, MRPL18, MRPL19, MRPL2, MRPL20, MRPL21, MRPL22, MRPL23, MRPL23-AS1, MRPL24, MRPL27, MRPL28, MRPL3, MRPL30, MRPL32, MRPL33, MRPL34, MRPL35, MRPL36, MRPL37, MRPL38, MRPL39, MRPL4, MRPL40,
MRPL41, MRPL42, MRPL43, MRPL44, MRPL45, MRPL45P2, MRPL46, MRPL47, MRPL48, MRPL49, MRPL50, MRPL51, MRPL52, MRPL53, MRPL54, MRPL55, MRPL57, MRPL58, MRPL9, MRPS10, MRPS11, MRPS12, MRPS14, MRPS15, MRPS16,
MRPS17, MRPS18A, MRPS18C, MRPS2, MRPS21, MRPS22, MRPS23, MRPS24, MRPS25, MRPS26, MRPS27, MRPS28, MRPS30, MRPS31, MRPS33, MRPS34, MRPS35, MRPS5, MRPS6, MRPS7, MRPS9, MRRF, MRS2, MRTFA, MRTFB,
MRTO4, MS4A7, MSANTD2, MSANTD3, MSANTD4, MSC, MSH2, MSH3, MSH4, MSH6, MSI2, MSL1, MSL2, MSL3, MSL3B, MSLN, MSMO1, MSN, MSRA, MSRB1, MSRB2, MSRB3, MST1, MST1L, MST1P2,
MST1R, MSTO1, MSTO2P, MSX1, MSX2, MSX2P1, MT1DP, MT1F, MT1X, MT2A, MTA2, MTA3, MTAP, MTARC2, MTBP, MTCH1, MTCH2, MTCL1, MTCL3, MTCP1, MTDH, MTERF1, MTERF2, MTERF3, MTERF4,
MTF1, MTF2, MTFMT, MTFP1, MTFR1, MTFR1L, MTFR2, MTG1, MTG2, MTHFD1, MTHFD1L, MTHFD2, MTHFD2L, MTHFR, MTHFS, MTHFSD, MTIF2, MTIF3, MTM1, MTMR1, MTMR10, MTMR12, MTMR14, MTMR2, MTMR3,
MTMR4, MTMR6, MTMR7, MTMR9, MTMR9LP, MTNAP1, MTNR1A, MTO1, MTOR, MTPAP, MTPN, MTR, MTRES1, MTREX, MTRF1, MTRF1L, MTRFR, MTRR, MTSS1, MTSS2, MTTP, MTURN, MTUS1, MTX1, MTX2,
MTX3, MUC1, MUC5B, MUCL3, MUL1, MUM1, MUS81, MUTYH, MVB12A, MVB12B, MVD, MVK, MX2, MXD1, MXD3, MXD4, MXI1, MXRA7, MXRA8, MYADM, MYB, MYBBP1A, MYBL1, MYBL2, MYBPC2,
MYC, MYCBP, MYCBP2, MYCBPAP, MYCL, MYCN, MYCNOS, MYD88, MYDGF, MYEF2, MYEOV, MYG1, MYH10, MYH14, MYH15, MYH7B, MYH9, MYL12A, MYL12B, MYL6, MYL6B, MYLIP, MYLK, MYLK-AS1, MYLK3,
MYNN, MYO10, MYO15B, MYO18A, MYO19, MYO1B, MYO1C, MYO1D, MYO1E, MYO1G, MYO5A, MYO5B, MYO5C, MYO6, MYO7A, MYO9A, MYO9B, MYOCD, MYOD1, MYOF, MYORG, MYPOP, MYRF, MYRF-AS1, MYRIP,
MYSM1, MZB1, MZF1, MZT1, MZT2A, MZT2B, N4BP1, N4BP2, N4BP2L1, N4BP2L2, N4BP3, NAA10, NAA15, NAA16, NAA20, NAA25, NAA30, NAA35, NAA38, NAA40, NAA50, NAA80, NAAA, NAB1, NAB2,
NABP1, NABP2, NACA, NACAD, NACC1, NACC2, NADK, NADK2, NADSYN1, NAE1, NAF1, NAGA, NAGK, NAGLU, NAGPA, NAIF1, NALCN, NALF1, NAMPT, NANOS1, NANP, NANS, NAP1L1, NAP1L2, NAP1L4,
NAP1L5, NAP1L6P, NAPA, NAPB, NAPEPLD, NAPG, NAPRT, NARF, NARS1, NARS2, NASP, NAT10, NAT14, NAT16, NAT9, NATD1, NAV1, NAXD, NAXE, NBAS, NBEA, NBEAL1, NBEAL2, NBL1, NBN,
NBPF1, NBPF3, NBR1, NBR2, NCAM1, NCAM2, NCAPD2, NCAPD3, NCAPG, NCAPG2, NCAPH, NCAPH2, NCBP1, NCBP2, NCBP3, NCDN, NCEH1, NCF2, NCK1, NCK2, NCKAP1, NCKAP5L, NCKIPSD, NCLN, NCOA2,
NCOA3, NCOA4, NCOA5, NCOA6, NCOA7, NCOR1, NCOR2, NCR2, NCR3LG1, NCS1, NCSTN, NDC1, NDC80, NDE1, NDEL1, NDFIP1, NDFIP2, NDOR1, NDRG1, NDRG3, NDRG4, NDST2, NDUFA1, NDUFA10, NDUFA11,
NDUFA12, NDUFA13, NDUFA2, NDUFA3, NDUFA5, NDUFA6, NDUFA7, NDUFA8, NDUFA9, NDUFAB1, NDUFAF1, NDUFAF2, NDUFAF3, NDUFAF4, NDUFAF5, NDUFAF6, NDUFAF7, NDUFAF8, NDUFB1, NDUFB10, NDUFB11, NDUFB2, NDUFB3, NDUFB5, NDUFB6,
NDUFB7, NDUFB8, NDUFB9, NDUFC1, NDUFC2, NDUFC2-KCTD14, NDUFS1, NDUFS3, NDUFS4, NDUFS5, NDUFS6, NDUFS7, NDUFS8, NDUFV1, NDUFV2, NDUFV3, NEAT1, NEBL, NECAB2, NECAB3, NECAP1, NECAP2, NECTIN1, NECTIN2, NECTIN3,
NECTIN3-AS1, NEDD1, NEDD4, NEDD4L, NEDD8, NEDD8-MDP1, NEDD9, NEFH, NEFL, NEFM, NEGR1, NEIL1, NEIL2, NEIL3, NEK1, NEK10, NEK11, NEK2, NEK3, NEK4, NEK5, NEK6, NEK7, NEK8, NEK9,
NELFA, NELFB, NELFCD, NEMF, NENF, NEO1, NET1, NETO1, NETO2, NEU1, NEU3, NEURL1B, NEURL2, NEURL3, NEURL4, NEUROD1, NEUROD2, NEUROG2, NF1, NF2, NFAT5, NFATC1, NFATC2, NFATC2IP, NFATC3,
NFATC4, NFE2L1, NFE2L2, NFE2L3, NFIA, NFIB, NFIC, NFIL3, NFKB1, NFKB2, NFKBIA, NFKBIB, NFKBID, NFKBIE, NFKBIL1, NFKBIZ, NFRKB, NFS1, NFU1, NFX1, NFXL1, NFYA, NFYB, NFYC, NGDN,
NGFR, NGLY1, NGRN, NHEJ1, NHERF1, NHLRC1, NHLRC2, NHLRC3, NHP2, NHS, NHSL1, NHSL1-AS1, NHSL2, NHSL3, NIBAN1, NIBAN2, NIBAN3, NICN1, NICOL1, NID1, NID2, NIF3L1, NIFK, NIM1K, NIN,
NINJ1, NINL, NIP7, NIPA1, NIPA2, NIPAL1, NIPAL2, NIPAL3, NIPAL4, NIPBL, NIPSNAP1, NIPSNAP2, NIPSNAP3A, NIPSNAP3B, NISCH, NIT1, NIT2, NKAIN3, NKAIN4, NKAP, NKAPD1, NKAPP1, NKD1, NKD2, NKG7,
NKIRAS1, NKIRAS2, NKRF, NKTR, NKX2-3, NKX2-5, NKX2-6, NKX2-8, NKX3-1, NKX3-2, NKX6-1, NKX6-2, NKX6-3, NLE1, NLK, NLN, NLRP1, NLRP14, NLRX1, NMB, NMD3, NME1, NME1-NME2, NME2, NME3,
NME4, NME6, NME7, NME9, NMI, NMNAT1, NMNAT2, NMRAL1, NMRK1, NMT1, NMT2, NMUR1, NNMT, NOA1, NOB1, NOC2L, NOC3L, NOC4L, NOCT, NOD1, NOD2, NODAL, NOG, NOL10, NOL11,
NOL12, NOL3, NOL4, NOL4L, NOL6, NOL7, NOL8, NOL9, NOLC1, NOM1, NONO, NOP10, NOP14, NOP14-AS1, NOP16, NOP2, NOP53, NOP56, NOP58, NOP9, NOPCHAP1, NOS1AP, NOS3, NOSIP, NOTCH1,
NOTCH2NLA, NOTCH3, NOTUM, NOVA1, NOVA2, NOXA1, NOXO1, NPAS1, NPAS2, NPAS3, NPAS4, NPAT, NPB, NPBWR1, NPC1, NPC1L1, NPC2, NPDC1, NPEPPS, NPHP1, NPHP3, NPHP3-ACAD11, NPHP3-AS1, NPHP4, NPHS1,
NPL, NPLOC4, NPM1, NPM3, NPNT, NPPC, NPR1, NPR3, NPRL2, NPRL3, NPTN, NPTX1, NPTX2, NPTXR, NPY4R, NQO1, NQO2, NR0B1, NR0B2, NR1D1, NR1D2, NR1H2, NR1H3, NR2C1, NR2C2,
NR2C2AP, NR2E1, NR2F1, NR2F2, NR2F6, NR3C1, NR3C2, NR4A1, NR4A2, NR4A3, NR5A2, NR6A1, NRARP, NRAS, NRBF2, NRBP1, NRBP2, NRCAM, NRDC, NRDE2, NRF1, NRG2, NRIP1, NRIP3, NRM,
NRN1, NRP1, NRP2, NRROS, NRSN2, NRXN1, NRXN2, NRXN3, NSA2, NSD1, NSDHL, NSFL1C, NSG2, NSL1, NSMAF, NSMCE1, NSMCE2, NSMCE3, NSMCE4A, NSMF, NSRP1, NSUN2, NSUN3, NSUN4, NSUN5,
NSUN6, NSUN7, NT5C, NT5C2, NT5C3A, NT5C3B, NT5DC1, NT5DC2, NT5DC3, NT5E, NT5M, NTAN1, NTF4, NTHL1, NTM, NTMT1, NTMT2, NTN1, NTN4, NTNG1, NTNG2, NTPCR, NTRK1, NTRK3, NTSR2,
NUAK1, NUAK2, NUB1, NUBP1, NUBP2, NUBPL, NUCB1, NUCB2, NUCKS1, NUCLEOLIN, NUDC, NUDCD1, NUDCD2, NUDCD3, NUDT1, NUDT11, NUDT12, NUDT13, NUDT14, NUDT15, NUDT16, NUDT16L1, NUDT16L2P, NUDT17, NUDT18,
NUDT19, NUDT2, NUDT21, NUDT22, NUDT3, NUDT4, NUDT4B, NUDT5, NUDT6, NUDT8, NUDT9, NUF2, NUFIP1, NUFIP2, NUMA1, NUMB, NUMBL, NUP107, NUP133, NUP153, NUP155, NUP160, NUP188, NUP205, NUP210,
NUP210L, NUP214, NUP35, NUP37, NUP42, NUP43, NUP50, NUP54, NUP58, NUP62, NUP62CL, NUP85, NUP88, NUP93, NUP98, NUS1, NUSAP1, NUTF2, NVL, NWD1, NXF1, NXN, NXNL2, NXPE3, NXPH3,
NXPH4, NXT1, NXT2, NYAP1, OAF, OARD1, OAS3, OASL, OAT, OAZ1, OAZ2, OAZ3, OBI1, OBSL1, OCA2, OCEL1, OCIAD1, OCLN, OCRL, ODAD1, ODAD2, ODAD3, ODC1, ODF1, ODF2,
ODF2L, ODR4, OFD1, OGA, OGDH, OGDHL, OGFOD1, OGFOD2, OGFOD3, OGFR, OGFRL1, OGG1, OGT, OIP5, OIP5-AS1, OLA1, OLFM1, OLFML2A, OLFML2B, OLFML3, OLIG2, OLIG3, OLMALINC, OMA1, ONECUT1,
ONECUT2, OPA1, OPA3, OPHN1, OPLAH, OPN3, OPRL1, OPRM1, OPTN, OR2A14, OR4D1, OR51B5, OR52A1, ORAI1, ORAI2, ORAI3, ORC1, ORC2, ORC3, ORC4, ORC5, ORC6, ORMDL1, ORMDL2, ORMDL3,
OS9, OSBP, OSBP2, OSBPL10, OSBPL11, OSBPL1A, OSBPL2, OSBPL3, OSBPL5, OSBPL6, OSBPL8, OSBPL9, OSCAR, OSCP1, OSER1, OSGEP, OSGEPL1, OSGIN1, OSGIN2, OSM, OSMR, OSR2, OST4, OSTC, OSTF1,
OSTM1, OTOP2, OTUB1, OTUB2, OTUD1, OTUD3, OTUD4, OTUD5, OTUD6B, OTUD7B, OTULIN, OTULINL, OTX1, OVCA2, OXA1L, OXCT1, OXLD1, OXNAD1, OXR1, OXSM, OXSR1, OXTR, P2RX4, P2RX5, P2RX5-TAX1BP3,
P2RX6, P2RX6P, P2RY1, P2RY10, P2RY11, P2RY12, P2RY2, P2RY8, P3H1, P3H2, P3H3, P3H4, P4HA1, P4HA2, P4HA3, P4HB, P4HTM, PA2G4, PA2G4P4, PAAF1, PABIR1, PABIR2, PABIR3, PABPC1, PABPC1L,
PABPC4, PABPC4L, PABPN1, PACRG, PACRGL, PACS1, PACS2, PACSIN1, PACSIN2, PACSIN3, PADI2, PAF1, PAFAH1B1, PAFAH1B2, PAFAH1B3, PAFAH2, PAG1, PAGR1, PAH, PAICS, PAIP1, PAIP2, PAIP2B, PAK1, PAK1IP1,
PAK2, PAK4, PAK5, PALB2, PALD1, PALM2AKAP2, PALM3, PALS1, PALS2, PAM, PAM16, PAMR1, PAN2, PAN3, PAN3-AS1, PANK1, PANK2, PANK3, PANK4, PANX1, PAOX, PAPOLA, PAPOLG, PAPPA, PAPSS1,
PAPSS2, PAQR3, PAQR4, PAQR5, PAQR8, PAQR9, PARD3, PARD3B, PARD6A, PARD6B, PARK7, PARL, PARM1, PARN, PARP1, PARP11, PARP12, PARP14, PARP15, PARP16, PARP2, PARP3, PARP4, PARP6, PARP9,
PARPBP, PARS2, PARVA, PARVG, PASK, PATJ, PATL1, PATZ1, PAWR, PAX1, PAX2, PAX5, PAX6, PAX6-AS1, PAX9, PAXBP1, PAXBP1-AS1, PAXIP1, PAXX, PBDC1, PBK, PBLD, PBRM1, PBX1, PBX2,
PBX3, PBX4, PC, PCBD1, PCBD2, PCBP1, PCBP1-AS1, PCBP2, PCCA, PCCB, PCDH1, PCDH10, PCDH12, PCDH17, PCDH7, PCDH8, PCDH9, PCDHAC1, PCDHAC2, PCDHB16, PCDHB2, PCDHB3, PCDHB6, PCDHGB6, PCDHGC4,
PCED1A, PCF11, PCGF1, PCGF2, PCGF3, PCGF5, PCGF6, PCID2, PCIF1, PCK1, PCK2, PCLAF, PCLO, PCM1, PCMT1, PCMTD1, PCMTD2, PCNA, PCNA-AS1, PCNP, PCNT, PCNX1, PCNX2, PCNX3, PCNX4,
PCOLCE, PCOLCE2, PCOTH, PCP4, PCSK1, PCSK2, PCSK4, PCSK5, PCSK6, PCSK7, PCSK9, PCTP, PCYOX1, PCYOX1L, PCYT1A, PCYT2, PDAP1, PDCD1, PDCD10, PDCD11, PDCD1LG2, PDCD2, PDCD2L, PDCD4, PDCD5,
PDCD6, PDCD6IP, PDCD7, PDCL, PDCL3, PDE10A, PDE12, PDE3A, PDE3B, PDE4A, PDE4DIP, PDE5A, PDE6D, PDE7A, PDE7B, PDE8A, PDE8B, PDF, PDGFA, PDGFB, PDGFC, PDGFD, PDGFRA, PDGFRL, PDHA1,
PDHB, PDHX, PDIA3, PDIA4, PDIA5, PDIA6, PDIK1L, PDK1, PDK2, PDK3, PDK4, PDLIM1, PDLIM3, PDLIM5, PDLIM7, PDP1, PDP2, PDPK1, PDPR, PDRG1, PDS5A, PDS5B, PDSS1, PDSS2, PDX1,
PDXDC1, PDXDC2P-NPIPB14P, PDXK, PDXP, PDZD11, PDZD7, PDZD8, PDZD9, PDZK1, PEA15, PEAK1, PEAR1, PEBP1, PECR, PEF1, PEG10, PEG3, PELI1, PELI2, PELI3, PELO, PELP1, PEMT, PENK, PEPD,
PER1, PER2, PER3, PERM1, PERP, PET100, PET117, PEX1, PEX10, PEX11A, PEX11B, PEX11G, PEX12, PEX13, PEX14, PEX16, PEX19, PEX2, PEX26, PEX3, PEX39, PEX5, PEX5L, PEX6, PEX7,
PFAS, PFDN1, PFDN2, PFDN4, PFDN5, PFKFB2, PFKFB3, PFKFB4, PFKL, PFKM, PFKP, PFN1, PFN2, PFN3, PFN4, PGAM1, PGAM5, PGAP1, PGAP2, PGAP3, PGBD1, PGBD2, PGBD4, PGCKA1, PGD,
PGF, PGGHG, PGGT1B, PGK1, PGLS, PGM1, PGM2, PGM2L1, PGM3, PGP, PGPEP1, PGRMC1, PGRMC2, PGS1, PHACTR4, PHAF1, PHAX, PHB1, PHB2, PHC1, PHC3, PHETA1, PHF1, PHF10, PHF11,
PHF12, PHF13, PHF14, PHF19, PHF2, PHF20, PHF20L1, PHF21A, PHF23, PHF5A, PHF6, PHF7, PHF8, PHIP, PHKA1, PHKA2, PHKB, PHKG2, PHLDA1, PHLDA2, PHLDA3, PHLDB1, PHLDB3, PHLPP1, PHOSPHO1,
PHOSPHO2, PHOSPHO2-KLHL23, PHPT1, PHRF1, PHTF1, PHTF2, PHYH, PHYHD1, PHYHIPL, PHYKPL, PI4K2A, PI4K2B, PI4KA, PI4KB, PIAS1, PIAS2, PIAS3, PIAS4, PIBF1, PICALM, PICK1, PIDD1, PIERCE1, PIEZO1, PIF1,
PIGA, PIGB, PIGC, PIGF, PIGG, PIGH, PIGK, PIGL, PIGM, PIGN, PIGO, PIGP, PIGQ, PIGS, PIGT, PIGU, PIGV, PIGW, PIGX, PIGY, PIGZ, PIH1D1, PIH1D2, PIK3AP1, PIK3C3,
PIK3CA, PIK3IP1, PIK3R1, PIK3R2, PIK3R3, PIK3R4, PIK3R5, PIK3R6, PIKFYVE, PILRB, PIM1, PIM2, PIM3, PIMREG, PIN1, PIN4, PINK1, PINX1, PIP4K2A, PIP4K2B, PIP4K2C, PIP5K1A, PIP5K1B, PIP5K1C, PIP5KL1,
PIR, PIR-FIGF, PISD, PITHD1, PITPNA, PITPNB, PITPNC1, PITPNM1, PITRM1, PITX3, PJA1, PJA2, PJVK, PKD1, PKD2, PKD2L2, PKDCC, PKDREJ, PKIA, PKIB, PKIG, PKM, PKMYT1, PKN1, PKN2,
PKN3, PKNOX1, PKNOX2, PKP2, PKP3, PKP4, PLA2G12A, PLA2G15, PLA2G2A, PLA2G4C, PLA2G6, PLAA, PLAAT3, PLAG1, PLAGL1, PLAGL2, PLAU, PLAUR, PLBD2, PLCB1, PLCB3, PLCB4, PLCD3, PLCE1, PLCG1,
PLCG2, PLCL1, PLCXD1, PLCXD2, PLD1, PLD2, PLD3, PLD5, PLD6, PLEC, PLEK2, PLEKHA1, PLEKHA2, PLEKHA3, PLEKHA7, PLEKHA8, PLEKHA8P1, PLEKHB1, PLEKHB2, PLEKHF1, PLEKHF2, PLEKHG2, PLEKHG3, PLEKHG4, PLEKHG4B,
PLEKHG6, PLEKHH1, PLEKHH2, PLEKHH3, PLEKHJ1, PLEKHM1P1, PLEKHM2, PLEKHM3, PLEKHN1, PLEKHO1, PLEKHO2, PLGRKT, PLIN1, PLIN2, PLIN3, PLK1, PLK2, PLK3, PLK4, PLLP, PLOD1, PLOD2, PLOD3, PLP2, PLPBP
